# chemical homeostasis within a tissue

Organism: Homo sapiens
Source: Harmonizome dataset GO Biological Process Annotations 2015
Set type: biological process

Any process involved in the maintenance of the internal steady state of the amount of a chemical at the level of the tissue. (Gene Ontology, GO_0048875)

Genes (12):
EPAS1, LPCAT1, SFTPD, ADGRF5, PTHLH, HOMER1, KDR, CTSH, HOMER2, NAPSA, ABCA12, VEGFA

Link: http://amigo.geneontology.org/amigo/term/GO:0048875
